Organism: Homo sapiens
Source: Harmonizome dataset CCLE Cell Line Gene Expression Profiles
Set type: cell line
Association: gene-cell line associations by differential expression of gene across cell lines
Measurement: gene expression by microarray

High expression (643):
NAA11, KIF2B, ZNF233, ZNF596, NR6A1, KIAA1217, ULK4, AARSD1, PRKD2, DNMT3B, R3HCC1, NDUFS3, H2BC5, COMMD3, LOC730101, IKBKE, GEMIN7, MRPS5, TRPM6, LOC100506974, WNT10B, FAM182B, PCDHGC4, DNAJC1, NANOS2,
NSMCE4A, ABCF1, FES, TEX14, PPP1R12A, TEFM, ABT1, UTP3, SPATA24, PRMT1, SUV39H2, STK31, SNRPC, H1-2, PRMT5, ADM5, FAM227B, PAGE1, SACS-AS1, DNAH8, TG, SNTA1, RNF122, UTP4, H2BC10,
UAP1, POFUT3, MRPS18B, H3C8, COPS7B, ZNF155, RALY, CLP1, MGC12916, H2BC3, GPHN, ZNF830, IFNW1, MBD2, CECR2, PIM2, CDYL, H2BC6, AXDND1, SLC34A1, PIWIL2, IGLV6-57, ZNF418, CSNK1A1P1, CCN4,
PRSS37, API5, DUSP5, PRR3, DENND2C, TAF11, CSTF3, RING1, ADGRG4, NKRF, DHX16, MCMBP, RBM23, LCN1, CRY2, ELP4, QSER1, ABRAXAS2, OR2B6, ZNF671, SYMPK, IGHD, TNN, PPP2R2A, SACM1L,
CD28, C6orf136, LTB, TRMT5, OR5E1P, CLEC2L, PRKD3, TMEM120B, PTPMT1, ME2, PCBP2, ZNF586, COX10, IFTAP, ZNF154, IMMP1L, STEEP1, WDR12, PABIR1, KBTBD4, PDK1, H2AC8, SLC7A6OS, LOC91450, H3C4,
RIOX2, AMPD1, RPGRIP1, NIF3L1, CEP128, LOC646762, IFNA5, RRP8, GAS2, ARF3, BCCIP, RUFY3, H4C5, LIN28B, POMK, AMBRA1, H2BC8, LOC100506107, INGX, NAE1, HELLS, OCLM, DDX28, H4C8, EDNRB,
MCF2, DOCK4, TMEM207, H2BC7, MORC1, THAP11, FBXO3, USP51, ZNF576, CCR10, PCDH11X, RNF17, RNF113A, EDC4, TBC1D17, GPX5, LOC729164, CTCFL, TTLL4, PDCD2L, WNT10A, HSD17B8, RBM46, ZNF285, OOEP,
KCNIP2, CDC123, PKP2, TRDMT1, ZBTB40, NDUFA12, CABLES1, HROB, TRIM39, FAM9B, TUFM, ZNF211, ZNF45, MLLT3, RELN, TADA1, PROSER3, SNRPD2, FAM90A1, ZNF30, ZNF2, MAGEB1, LIG3, PRDM5, ZNF235,
RGN, GOLGA7, DCLRE1C, DNPEP, ZNF8, KCNK13, NDUFA1, LSM2, AFM, ESCO1, TAF3, WNT8B, TMEM208, OXA1L, MED20, CCDC102A, NES, UCMA, ZNF227, ORC2, ZNF587B, SPAG6, SDHC, UBE2E1, SMC3,
MAGEC3, C18ORF21, HCG18, PRMT7, NDUFB8, ANKRD16, CSNK2B, BYSL, ACACB, IKZF5, BEND2, FGF16, USP2, NKX2-3, TAB1, GTF2H4, NOP58, WDR64, PDC, OPA3, POLD2, DXO, SLC19A4P, TMX2, TULP1,
MALT1, ZGPAT, MALRD1, NUDT5, LOC151174, ZNF222, TERT, H2BC12, MGC27382, ATXN1L, BTRC, CALN1, CDC23, CPO, GAGE1, SNRPD1, TIMM21, CCNK, CDV3, ZSWIM1, SMCHD1, IQSEC3, PSMD11, H2AC4, PHAF1,
TRIB1, UTP6, PLEKHA8, KLHL11, PCAT4, CKAP5, TXNL4A, POMGNT2, ATG13, HARBI1, SS18L2, RPP38, LOC143188, DDB1, MAIP1, LIN52, SLC16A14, TXNL4B, NAP1L2, NDUFA2, RNFT2, DCC, CAPRIN1, QPCT, POLE2,
SSBP1, LDHC, HAUS3, LOC100507201, SLC25A20, LOC100507462, CSRP3, CCND3, BCL2L12, NFIL3, MANEA, WIPF3, KRT19P2, UFSP2, CFAP96, UBA5, NRM, GTPBP4, FBH1, HOXD12, PRDM14, ITM2C, HIRA, FARS2, VARS1,
POLR2G, ISCA2, PSMA2, FAM178B, SLITRK2, ITGA8, ABCA11P, SCP2D1, NPFFR2, RBM42, ZKSCAN8, FCN3, CSTF1, IGF2BP1, TAF9B, ALKBH2, RAB30, CLASRP, PPP5C, RTN2, AMIGO3, KRTAP11-1, ACER1, OTOGL, ZNF143,
DNAJC24, ZNF460, FFAR1, GPATCH8, PUS7L, CEP76, DDX19A, SEH1L, ETNPPL, SUOX, ZNRD2, MCM10, PSME3, PEX16, RAE1, IRS4, PRPSAP1, DAXX, TYW1, ELMOD1, WDR74, CD48, ZNF416, DBF4, EHMT2,
GJA8, SFXN4, ASB15, ACTR5, MMS19, OTUD1, C5orf58, SIGLEC8, HUS1, IQCF5, NELFCD, DIS3L2, ADSL, SEC23IP, TBC1D1, LOC441601, TRAM2, H4C4, ELL2, OR2H2, GARIN5B, ILRUN, M1AP, POLR1H, INS,
OTX2-AS1, QPCTL, TRAPPC6A, SRPK2, COCH, TMEM160, ILKAP, ZBTB37, TIAL1, EIF5, DKKL1, ZNF225, MB21D2, ZNF526, BCS1L, RAD51D, DAZAP1, FEN1, IRF4, SLC38A5, AVPR2, INTS12, CACUL1, TRMT61B, COPS3,
CTTNBP2, LOC728485, PKDREJ, NOAZFP, PCBP1, CTAG2, SCAPER, CTU2, PHB2, BMP5, SPESP1, PLA2G2D, SPATC1L, ZSWIM3, THOC1, EDRF1, SDAD1, ZNF570, TNFRSF10A-DT, LETM1, ZNF383, TIMM17B, ALPI, ZP4, SRRM5,
RELB, TUSC2, GALNT18, ADGRF2P, ZBTB3, TIMM9, H2BC17, XPNPEP1, ZNF408, DCAF4L2, IKZF3, ATP5F1A, FAM171A1, STEAP1B, MRPL32, AFF1, SF3B3, KIN, PAGE5, CUTC, H1-4, CCDC86, SLBP, BLOC1S2, MAGEB18,
APBA1, ACAA2, ZNF574, MYC, PASD1, SHOX2, PDZRN4, LOC284632, ZNF473, WNT1, OR5K1, PCDH15, SLAMF7, LOC100505853, MED6, PLEKHH3, HSPA14, PQBP1, LIMD1, FRMD6-AS1, CDK5RAP1, TWNK, NHEJ1, RND2, GCN1,
IRF3, LIFR-AS1, TTI1, MAGEH1, COMMD9, PRPSAP2, ZNF23, ATP5MJ, TUBA3C, DUS2, ATP6V0A1, ZNF112, TRIM42, SFMBT2, MRPL34, WDR89, MRPL16, EXOSC1, DHX9, CYSLTR1, DIMT1, MNAT1, DSCR8, DACT3, LOC286083,
ZNF829, HAUS5, SLC7A6, PDHA1, CPZ, PNKP, SLC29A1, PSMB3, ZNF134, GYPE, CWF19L1, NIT1, AGO1, ISCU, POLG2, FBXO16, TMEM175, DCLRE1A, CCDC43, EIF1B, PPP1R11, HPSE2, ZBTB33, WFIKKN2, COA1,
MARCHF3, PHLDB3, IGSF10, SF3B1, TRPC6, BRDT, MAGEB3, NOB1, ANO5, ZNF527, PCDHB1, SMPD3, IGF1, SMG8, STX18, LINC00189, ZNF496, CHML, MDC1, FOXR1, TRAPPC8, FAM204A, ZNF271P, PRKN, FASTKD3,
MAGEB2, ZFTA, MAF, NOP14, FAM24A, LILRA5, SLC2A4, CROCCP2, FNTA, AP1G1, RBBP9, ATAD5, FXN, TAAR2, MAPRE1, NEUROD2, ATP5ME, PBX3, EGFLAM-AS2, APOO, BLOC1S3, FLACC1, ITPRIPL1, KLRD1, ANKRD30A,
ZBP1, SNRK, RNF8, F9, WNT8A, PCCB, SEC14L1, C1orf21, LINC02693, ADAM22, SWT1, PLAAT2, STPG2, SPEM2, ACTRT2, SERPINF1, MCL1, LOC51145, XBP1, ASNSD1, PET117, CLIC2, LOC400655, MARS2, OR51I2,
ESR2, TXNDC11, ATP5F1C, PRPF19, DCLK1, CHRM3, ARFGAP2, ACADSB, MAN1A1, TPTE, LRWD1, RFESD, PDHX, DDX4, PRDM1, RASIP1, C6orf47, ZNF296

Low expression (161):
TMEM256, METTL13, ZNF362, FAM177A1, CSTF2T, BEX3, SRP54, CBLB, CNNM1, SNX6, DNASE1L1, MT2A, GNA12, PRXL2B, GSTP1, DEK, CSN3, SLC25A30, TAF7, KCNJ5-AS1, ATP11C, TMEM14C, PTK2, TSPO, SELENOF,
SMIM13, PCBD1, RBCK1, SLC25A29, INPP5A, RNASET2, C1orf74, CKAP4, BCDIN3D, TTLL1, MRPL41, SMIM14, ZMYM1, C2CD2, CFAP36, MUL1, OBP2A, LPP, PACS1, MFHAS1, URB1-DT, PC, ETFB, SMIM20, ZNF182,
UBAC2, HERC4, NTN5, PLEKHA3, TIGIT, EAPP, TRIO, TSPAN6, MAPK8, SOX4, BMAL1, LOC100130964, PJVK, ZCCHC2, ARHGEF10L, LZTFL1, KDM4D, GOLGA5, ZNF175, KCTD13, TMEM14B, NUB1, HOXA2, HK1, RMDN2,
SLC7A11, LARGE1, ACTG1, LYSMD2, ZNFX1, P3H4, NAXD, KRT10-AS1, TMEM51, CYSRT1, LIPA, CUEDC2, RUFY2, ID2, APPL2, IFFO2, PTPN18, PLXNA3, PPP2R2B, LHFPL2, ORAI3, RHBDF1, ITGB5, GADD45A, ABHD17C,
CHST4, HTR2A, RIGI, PPME1, SMAD1, SNX9, PHF19, NCCRP1, APLP1, ATP9A, ALCAM, ZNF558, IGHV3-7, C5orf24, MLYCD, SLC9D1, MBNL2, UQCRQ, DCTN4, KCTD15, HS2ST1, ARHGEF17, MAGED1, VCL, MNS1,
RNF19B, ZBTB6, PRKAG2, ARRDC2, STUB1, ZFP41, ACMSD, SH3YL1, HTR7P1, LRFN3, TMCO4, PRMT6, ALDH2, IDH2, PIMREG, IFIT5, PSMA6, S100A6, RPH3A, EPS15, IFI6, TLCD3A, UBE2C, LOC646214, POFUT4,
TST, DENND5A, ISG15, TMEM17, LRRC41, GATAD1, POGLUT3, NCS1, DHRSX, MIA2, CDKN1A

Gene set: KMM1
A immortal mouse cell line cell that has the characteristics: Human myeloma. Lambda- chain producing. (Cell Line Ontology, CLO_0050164)
